# Behcet Syndrome

Organism: Homo sapiens
Source: DisGeNET, curated associations
Class: Disease or Syndrome

Associated genes (24):
- HLA-B (major histocompatibility complex, class I, B): score 0.70; CTD, ORPHANET; 2 papers
- IL10 (interleukin 10): score 0.70; CTD, ORPHANET; 3 papers
- ERAP1 (endoplasmic reticulum aminopeptidase 1): score 0.70; CTD, ORPHANET; 2 papers
- STAT4 (signal transducer and activator of transcription 4): score 0.67; CTD, ORPHANET; 3 papers
- KLRC4 (killer cell lectin like receptor C4): score 0.63; CTD, ORPHANET; 2 papers
- CCR1 (C-C motif chemokine receptor 1): score 0.54; CTD, ORPHANET; 2 papers
- MEFV (MEFV innate immunity regulator, pyrin): score 0.50; ORPHANET; 1 papers
- IL12A-AS1 (IL12A antisense RNA 1): score 0.41; ORPHANET; 1 papers
- CXCL8 (C-X-C motif chemokine ligand 8): score 0.40; CTD; 1 papers
- TLR4 (toll like receptor 4): score 0.40; ORPHANET; 1 papers
- IL23R (interleukin 23 receptor): score 0.40; ORPHANET; 1 papers
- PSORS1C1 (psoriasis susceptibility 1 candidate 1): score 0.40; CTD; 1 papers
- ICAM1 (intercellular adhesion molecule 1): score 0.38; CTD; 2 papers
- UBAC2 (UBA domain containing 2): score 0.34; ORPHANET; 2 papers
- FAS (Fas cell surface death receptor): score 0.33; ORPHANET; 1 papers
- IL12A (interleukin 12A): score 0.33; ORPHANET; 1 papers
- ITGAL (integrin subunit alpha L): score 0.33; CTD; 1 papers
- ITGB2 (integrin subunit beta 2): score 0.33; CTD; 1 papers
- AHR (aryl hydrocarbon receptor): score 0.32; CTD; 1 papers
- SERPINE1 (serpin family E member 1): score 0.31; CTD; 1 papers
- APOA1 (apolipoprotein A1): score 0.30; CTD; 1 papers
- APOB (apolipoprotein B): score 0.30; CTD; 1 papers
- C4A (complement C4A (Chido/Rodgers blood group)): score 0.30; ORPHANET; 1 papers
- CAT (catalase): score 0.30; CTD; 1 papers

UMLS: C0004943
